PML body organization
Macaca mulatta, Gene Ontology annotations

A process that is carried out at the cellular level which results in the assembly, arrangement of constituent parts, or disassembly of PML bodies, a class of nuclear body; they react against SP100 auto-antibodies (PML = promyelocytic leukemia).

Identifier: GO:0030578
Synonyms: PML body organisation
Parent terms: is a nuclear body organization
Aspect: biological process
Evidence codes: IEA electronic annotation

Genes annotated directly: involved in, IEA (4):
- ETS1 (ETS proto-oncogene 1, transcription factor)
- HABP4 (hyaluronan binding protein 4)
- PML (PML nuclear body scaffold)
- SERBP1 (SERPINE1 mRNA binding protein 1)
